# TBP-class protein binding

Organism: Macaca mulatta
Source: Gene Ontology annotations
Aspect: molecular function
Evidence codes: IBA biological aspect of ancestor; IEA electronic annotation

Binding to a member of the class of TATA-binding proteins (TBP), including any of the TBP-related factors (TRFs).

Genes annotated directly (6):
- A0A1D5Q9P6: enables, IBA
- BRF2 (BRF2 RNA polymerase III transcription initiation factor subunit): enables, IBA
- GTF2A2 (general transcription factor IIA subunit 2): enables, IBA; IEA
- GTF2B (general transcription factor IIB): enables, IBA; IEA
- TAF1 (TATA-box binding protein associated factor 1): enables, IEA; IBA
- TAF1L (TATA-box binding protein associated factor 1 like): enables, IBA; IEA

Genes annotated directly: enables, IEA (16):
- AHR (aryl hydrocarbon receptor)
- BRF1 (BRF1 RNA polymerase III transcription initiation factor subunit)
- BTAF1 (B-TFIID TATA-box binding protein associated factor 1)
- CAND2 (cullin associated and neddylation dissociated 2 (putative))
- DRAP1 (DR1 associated protein 1)
- ESR1 (estrogen receptor 1)
- GTF2A1 (general transcription factor IIA subunit 1)
- NR3C1 (nuclear receptor subfamily 3 group C member 1)
- NR3C2 (nuclear receptor subfamily 3 group C member 2)
- RUVBL1 (RuvB like AAA ATPase 1)
- RUVBL2 (RuvB like AAA ATPase 2)
- TAF11 (TATA-box binding protein associated factor 11)
- TAF13 (transcription initiation factor TFIID subunit 13)
- THRA (thyroid hormone receptor alpha)
- UTF1 (undifferentiated embryonic cell transcription factor 1)
- YEATS2 (YEATS domain containing 2)

Identifier: GO:0017025
Parent terms: is a general transcription initiation factor binding
